resistance to enzymatic treatment: decreased (part 2 of 2)
Saccharomyces cerevisiae S288C, Saccharomyces Genome Database phenotype annotations

The level of resistance to treatment with enzymes.

Genes whose perturbation gives this phenotype, continued:
- PMR1: null, systematic mutation set, zymolyase 20T, 3 on a scale of 1 to 3, where 3 indicates the highest sensitivity; growth reduced to less than or eq PMID:26341223
- PMT1: null, systematic mutation set, zymolyase 20T, 1 on a scale of 1 to 3, where 3 indicates the highest sensitivity; growth reduced to 50-26% that of  PMID:26341223; null, classical genetics, lyticase, very sensitive to lyticase treatment relative to wt PMID:33945065
- PMT2: null, systematic mutation set, zymolyase 20T, 2 on a scale of 1 to 3, where 3 indicates the highest sensitivity; growth reduced to 25-11% that of  PMID:26341223; null, classical genetics, lyticase, sensitive to lyticase treatment relative to wt PMID:33945065
- PRO2: null, systematic mutation set, zymolyase 20T, 2 on a scale of 1 to 3, where 3 indicates the highest sensitivity; growth reduced to 25-11% that of  PMID:26341223
- PTC1: null, systematic mutation set, zymolyase 20T, 2 on a scale of 1 to 3, where 3 indicates the highest sensitivity; growth reduced to 25-11% that of  PMID:26341223; null, classical genetics, zymolyase 100T (70μg/ml), zymolyase sensitivity of the null mutant is reduced by deletion of MKK1 or RLM1 PMID:37042757
- PTK2: null, classical genetics, Zymolyase 20T (1U), small but significant increase in susceptibility to β-1,3-endoglucanase digestion PMID:39230763
- PTP2: null, systematic mutation set, zymolyase 20T, 2 on a scale of 1 to 3, where 3 indicates the highest sensitivity; growth reduced to 25-11% that of  PMID:26341223
- RAD27: null, systematic mutation set, zymolyase 20T, 1 on a scale of 1 to 3, where 3 indicates the highest sensitivity; growth reduced to 50-26% that of  PMID:26341223
- RAD50: null, systematic mutation set, bacterial restriction endonuclease EcoRI; in vivo expression vector PMID:23586741
- RAD51: null, systematic mutation set, bacterial restriction endonuclease EcoRI; in vivo expression vector PMID:23586741
- RAD52: null, systematic mutation set, bacterial restriction endonuclease EcoRI; in vivo expression vector PMID:23586741
- RAD54: null, systematic mutation set, bacterial restriction endonuclease EcoRI; in vivo expression vector PMID:23586741
- RAD55: null, systematic mutation set, bacterial restriction endonuclease EcoRI; in vivo expression vector PMID:23586741
- RCY1: null, systematic mutation set, zymolyase 20T, 1 on a scale of 1 to 3, where 3 indicates the highest sensitivity; growth reduced to 50-26% that of  PMID:26341223
- REI1: null, systematic mutation set, zymolyase 20T, 1 on a scale of 1 to 3, where 3 indicates the highest sensitivity; growth reduced to 50-26% that of  PMID:26341223
- RGP1: null, systematic mutation set, zymolyase 20T, 1 on a scale of 1 to 3, where 3 indicates the highest sensitivity; growth reduced to 50-26% that of  PMID:26341223
- RHO4: null, systematic mutation set, zymolyase 20T, 3 on a scale of 1 to 3, where 3 indicates the highest sensitivity; growth reduced to less than or eq PMID:26341223
- RIC1: null, systematic mutation set, zymolyase 20T, 2 on a scale of 1 to 3, where 3 indicates the highest sensitivity; growth reduced to 25-11% that of  PMID:26341223
- RIM101: null, classical genetics, Zymolyase; modest sensitivity PMID:16524906
- RIM21: null, classical genetics, Zymolyase PMID:16524906
- RLM1: null, classical genetics, Zymolyase 20T (100μg/ml), decreased resistance to enzymatic treatment with Zymolyase relative to wt after engaging cell wall r PMID:32859590
- ROM2: null, classical genetics, zymolyase 20T (2 mg/ml) PMID:11523784
- ROX3: null, systematic mutation set, zymolyase 20T, 3 on a scale of 1 to 3, where 3 indicates the highest sensitivity; growth reduced to less than or eq PMID:26341223
- RPB9: null, systematic mutation set, bacterial restriction endonuclease EcoRI; in vivo expression vector PMID:23586741; null, systematic mutation set, zymolyase 20T, 2 on a scale of 1 to 3, where 3 indicates the highest sensitivity; growth reduced to 25-11% that of  PMID:26341223
- RPL13B: null, systematic mutation set, zymolyase 20T, 1 on a scale of 1 to 3, where 3 indicates the highest sensitivity; growth reduced to 50-26% that of  PMID:26341223
- RPL1B: null, systematic mutation set, zymolyase 20T, 2 on a scale of 1 to 3, where 3 indicates the highest sensitivity; growth reduced to 25-11% that of  PMID:26341223
- RPL21A: null, systematic mutation set, zymolyase 20T, 1 on a scale of 1 to 3, where 3 indicates the highest sensitivity; growth reduced to 50-26% that of  PMID:26341223
- RPL22A: null, systematic mutation set, zymolyase 20T, 1 on a scale of 1 to 3, where 3 indicates the highest sensitivity; growth reduced to 50-26% that of  PMID:26341223
- RPL23B (60S ribosomal protein uL14 RPL23B): null, systematic mutation set, zymolyase 20T, 2 on a scale of 1 to 3, where 3 indicates the highest sensitivity; growth reduced to 25-11% that of  PMID:26341223
- RPL2B: null, systematic mutation set, zymolyase 20T, 1 on a scale of 1 to 3, where 3 indicates the highest sensitivity; growth reduced to 50-26% that of  PMID:26341223
- RPL31A: null, systematic mutation set, bacterial restriction endonuclease EcoRI; in vivo expression vector PMID:23586741
- RPL39: null, systematic mutation set, zymolyase 20T, 2 on a scale of 1 to 3, where 3 indicates the highest sensitivity; growth reduced to 25-11% that of  PMID:26341223
- RPS27B: null, systematic mutation set, zymolyase 20T, 1 on a scale of 1 to 3, where 3 indicates the highest sensitivity; growth reduced to 50-26% that of  PMID:26341223
- RPS4A: null, systematic mutation set, zymolyase 20T, 1 on a scale of 1 to 3, where 3 indicates the highest sensitivity; growth reduced to 50-26% that of  PMID:26341223
- RRN10: null, systematic mutation set, zymolyase 20T, 3 on a scale of 1 to 3, where 3 indicates the highest sensitivity; growth reduced to less than or eq PMID:26341223
- RSM7: null, systematic mutation set, zymolyase 20T, 1 on a scale of 1 to 3, where 3 indicates the highest sensitivity; growth reduced to 50-26% that of  PMID:26341223
- RTT109: null, systematic mutation set, bacterial restriction endonuclease EcoRI; in vivo expression vector PMID:23586741
- RVS161: null, systematic mutation set, bacterial restriction endonuclease EcoRI; in vivo expression vector PMID:23586741; null, systematic mutation set, zymolyase 20T, 2 on a scale of 1 to 3, where 3 indicates the highest sensitivity; growth reduced to 25-11% that of  PMID:26341223
- SAC1: null, systematic mutation set, zymolyase 20T, 3 on a scale of 1 to 3, where 3 indicates the highest sensitivity; growth reduced to less than or eq PMID:26341223
- SAC6 (fimbrin): null, systematic mutation set, zymolyase 20T, 3 on a scale of 1 to 3, where 3 indicates the highest sensitivity; growth reduced to less than or eq PMID:26341223
- SAE2: null, systematic mutation set, bacterial restriction endonuclease EcoRI; in vivo expression vector PMID:23586741
- SAK1: null, systematic mutation set, zymolyase 20T, 1 on a scale of 1 to 3, where 3 indicates the highest sensitivity; growth reduced to 50-26% that of  PMID:26341223
- SAM37 (SAM complex subunit SAM37): null, systematic mutation set, bacterial restriction endonuclease EcoRI; in vivo expression vector PMID:23586741
- SCO1: null, systematic mutation set, bacterial restriction endonuclease EcoRI; in vivo expression vector PMID:23586741
- SCP160: null, systematic mutation set, zymolyase 20T, 1 on a scale of 1 to 3, where 3 indicates the highest sensitivity; growth reduced to 50-26% that of  PMID:26341223
- SCW4 (putative family 17 glucosidase): overexpression, classical genetics, zymolyase 100T (3 ug/ml), slightly increased sensistivity PMID:17315268
- SEC66: null, systematic mutation set, zymolyase 20T, 3 on a scale of 1 to 3, where 3 indicates the highest sensitivity; growth reduced to less than or eq PMID:26341223
- SED1: null, classical genetics, zymolyase 20T (20 ug/ml) PMID:9642191
- SFP1: null, systematic mutation set, bacterial restriction endonuclease EcoRI; in vivo expression vector PMID:23586741
- SHE4: null, systematic mutation set, zymolyase 20T, 3 on a scale of 1 to 3, where 3 indicates the highest sensitivity; growth reduced to less than or eq PMID:26341223
- SHO1: null, classical genetics, Zymolyase, hypersensitivity PMID:18184748; null, systematic mutation set, zymolyase 20T, 3 on a scale of 1 to 3, where 3 indicates the highest sensitivity; growth reduced to less than or eq PMID:26341223
- SHP1: null, systematic mutation set, zymolyase 20T, 2 on a scale of 1 to 3, where 3 indicates the highest sensitivity; growth reduced to 25-11% that of  PMID:26341223
- SIC1: null, systematic mutation set, zymolyase 20T, 1 on a scale of 1 to 3, where 3 indicates the highest sensitivity; growth reduced to 50-26% that of  PMID:26341223
- SIN4: null, systematic mutation set, zymolyase 20T, 1 on a scale of 1 to 3, where 3 indicates the highest sensitivity; growth reduced to 50-26% that of  PMID:26341223
- SKN7 (kinase-regulated stress-responsive transcription factor SKN7): null, systematic mutation set, zymolyase 20T, 1 on a scale of 1 to 3, where 3 indicates the highest sensitivity; growth reduced to 50-26% that of  PMID:26341223
- SKT5: null, systematic mutation set, zymolyase 20T, 1 on a scale of 1 to 3, where 3 indicates the highest sensitivity; growth reduced to 50-26% that of  PMID:26341223
- SLA1: null, systematic mutation set, zymolyase 20T, 3 on a scale of 1 to 3, where 3 indicates the highest sensitivity; growth reduced to less than or eq PMID:26341223
- SLG1: null, systematic mutation set, zymolyase 20T, 1 on a scale of 1 to 3, where 3 indicates the highest sensitivity; growth reduced to 50-26% that of  PMID:26341223
- SLM4: null, systematic mutation set, bacterial restriction endonuclease EcoRI; in vivo expression vector PMID:23586741
- SLT2: null, classical genetics, Zymolyase; extreme sensitivity; phenotype is osmotically remediable (1 M sorbitol) PMID:16524906; null, classical genetics, Zymolyase, hypersensitivity PMID:18184748; null, classical genetics, zymolyase 20T PMID:22621902; 2 more
- SLX8: null, systematic mutation set, zymolyase 20T, 1 on a scale of 1 to 3, where 3 indicates the highest sensitivity; growth reduced to 50-26% that of  PMID:26341223
- SMK1: conditional, classical genetics, elevated temperature (34°C) | glusulase, plating efficiency of sporulated mutant cells is reduced at elevated temperature but less so than in PMID:9135146; null, classical genetics, glusulase, plating efficiency of sporulated null mutant reduced at least 2 orders of magnitude after glusulase  PMID:7958885
- SNF1: null, classical genetics, zymolyase 20T (1U/ml), growth reduced by 50% PMID:24486034; null, systematic mutation set, zymolyase 20T, 2 on a scale of 1 to 3, where 3 indicates the highest sensitivity; growth reduced to 25-11% that of  PMID:26341223
- SNF12: null, classical genetics, zymolyase 20T PMID:22621902
- SNF2: null, classical genetics, zymolyase 20T PMID:22621902
- SNF3: unspecified, classical genetics, zymolyase 20T (3 mg/ml), hypersensitive PMID:9335584
- SNF4: null, classical genetics, zymolyase 20T (1U/ml), growth reduced by 30% PMID:24486034
- SNF5: null, classical genetics, zymolyase 20T PMID:22621902
- SNF6: null, classical genetics, zymolyase 20T PMID:22621902
- SNO4 (glutathione-independent methylglyoxalase family protein): null, classical genetics, mutant displays increased zymolyase sensitivity, indicating cell wall defects PMID:24706893
- SNT309 (Snt309p): null, systematic mutation set, zymolyase 20T, 1 on a scale of 1 to 3, where 3 indicates the highest sensitivity; growth reduced to 50-26% that of  PMID:26341223
- SPE1: unspecified, classical genetics, zymolyase 20T (3 mg/ml), hypersensitive PMID:9335584
- SPI1: null, classical genetics, weakly acidic media (pH 4), cells were treated with lyticase PMID:16980434
- SPT10: null, systematic mutation set, bacterial restriction endonuclease EcoRI; in vivo expression vector PMID:23586741
- SPT14: unspecified, classical genetics, zymolyase 20T PMID:7992502
- SPT20: null, systematic mutation set, zymolyase 20T, 2 on a scale of 1 to 3, where 3 indicates the highest sensitivity; growth reduced to 25-11% that of  PMID:26341223
- SPT7: null, systematic mutation set, zymolyase 20T, 1 on a scale of 1 to 3, where 3 indicates the highest sensitivity; growth reduced to 50-26% that of  PMID:26341223
- SRB5: null, systematic mutation set, zymolyase 20T, 2 on a scale of 1 to 3, where 3 indicates the highest sensitivity; growth reduced to 25-11% that of  PMID:26341223
- SRV2: null, systematic mutation set, bacterial restriction endonuclease EcoRI; in vivo expression vector PMID:23586741
- SSD1: null, classical genetics, heat shock (46°C) | zymolyase 20T, pretreatment at 37 deg C for 30 min, followed by heat shock for 30 min; increased zymolyase sensitiv PMID:18936161; null, systematic mutation set, zymolyase 20T, 3 on a scale of 1 to 3, where 3 indicates the highest sensitivity; growth reduced to less than or eq PMID:26341223
- STE11: null, classical genetics, Zymolyase, hypersensitivity PMID:18184748; null, systematic mutation set, zymolyase 20T, 1 on a scale of 1 to 3, where 3 indicates the highest sensitivity; growth reduced to 50-26% that of  PMID:26341223
- STE20: null, systematic mutation set, zymolyase 20T, 1 on a scale of 1 to 3, where 3 indicates the highest sensitivity; growth reduced to 50-26% that of  PMID:26341223
- STE50: null, classical genetics, Zymolyase, hypersensitivity PMID:18184748; null, systematic mutation set, zymolyase 20T, 3 on a scale of 1 to 3, where 3 indicates the highest sensitivity; growth reduced to less than or eq PMID:26341223
- SUM1: null, classical genetics, Zymolyase 20T (625 ug/sample) PMID:20716365
- SWA2: null, systematic mutation set, zymolyase 20T, 2 on a scale of 1 to 3, where 3 indicates the highest sensitivity; growth reduced to 25-11% that of  PMID:26341223
- SWI1: null, classical genetics, zymolyase 20T PMID:22621902
- SWI3: null, classical genetics, zymolyase 20T PMID:22621902; null, systematic mutation set, zymolyase 20T, 3 on a scale of 1 to 3, where 3 indicates the highest sensitivity; growth reduced to less than or eq PMID:26341223
- SYH1: null, systematic mutation set, zymolyase 20T, 3 on a scale of 1 to 3, where 3 indicates the highest sensitivity; growth reduced to less than or eq PMID:26341223
- TAF14: null, classical genetics, zymolyase 20T PMID:22621902; null, systematic mutation set, bacterial restriction endonuclease EcoRI; in vivo expression vector PMID:23586741
- TFC1: unspecified, classical genetics, zymolyase 20T (3 mg/ml), hypersensitive PMID:9335584
- THO2: null, systematic mutation set, zymolyase 20T, 1 on a scale of 1 to 3, where 3 indicates the highest sensitivity; growth reduced to 50-26% that of  PMID:26341223
- TMT1: null, systematic mutation set, zymolyase 20T, 1 on a scale of 1 to 3, where 3 indicates the highest sensitivity; growth reduced to 50-26% that of  PMID:26341223
- TPD3: null, systematic mutation set, zymolyase 20T, 2 on a scale of 1 to 3, where 3 indicates the highest sensitivity; growth reduced to 25-11% that of  PMID:26341223
- TRM9: null, systematic mutation set, bacterial restriction endonuclease EcoRI; in vivo expression vector PMID:23586741
- TRP2: null, systematic mutation set, zymolyase 20T, 1 on a scale of 1 to 3, where 3 indicates the highest sensitivity; growth reduced to 50-26% that of  PMID:26341223
- TRS33: null, classical genetics, stationary phase | zymolyase 20T (0.1 mg/ml) PMID:17475775
- TRS65: null, classical genetics, stationary phase | zymolyase 20T (0.1 mg/ml) PMID:17475775
- UBP8: null, systematic mutation set, bacterial restriction endonuclease EcoRI; in vivo expression vector PMID:23586741
- UBR1: null, systematic mutation set, bacterial restriction endonuclease EcoRI; in vivo expression vector PMID:23586741
- UME6: null, systematic mutation set, bacterial restriction endonuclease EcoRI; in vivo expression vector PMID:23586741
- UMP1: null, systematic mutation set, zymolyase 20T, 1 on a scale of 1 to 3, where 3 indicates the highest sensitivity; growth reduced to 50-26% that of  PMID:26341223
- UTH1: null, classical genetics, Zymolyase PMID:20070376
- VAN1: unspecified, classical genetics, zymolyase 20T (3 mg/ml), hypersensitive PMID:9335584
- VMA10: null, systematic mutation set, zymolyase 20T, 1 on a scale of 1 to 3, where 3 indicates the highest sensitivity; growth reduced to 50-26% that of  PMID:26341223
- VMA16: null, systematic mutation set, zymolyase 20T, 1 on a scale of 1 to 3, where 3 indicates the highest sensitivity; growth reduced to 50-26% that of  PMID:26341223
- VMA2: null, systematic mutation set, zymolyase 20T, 2 on a scale of 1 to 3, where 3 indicates the highest sensitivity; growth reduced to 25-11% that of  PMID:26341223
- VMA21 (Vma21p): null, systematic mutation set, zymolyase 20T, 2 on a scale of 1 to 3, where 3 indicates the highest sensitivity; growth reduced to 25-11% that of  PMID:26341223
- VMA22: null, systematic mutation set, zymolyase 20T, 2 on a scale of 1 to 3, where 3 indicates the highest sensitivity; growth reduced to 25-11% that of  PMID:26341223
- VMA3: null, systematic mutation set, zymolyase 20T, 1 on a scale of 1 to 3, where 3 indicates the highest sensitivity; growth reduced to 50-26% that of  PMID:26341223
- VMA4: null, systematic mutation set, zymolyase 20T, 1 on a scale of 1 to 3, where 3 indicates the highest sensitivity; growth reduced to 50-26% that of  PMID:26341223
- VMA5: null, systematic mutation set, zymolyase 20T, 3 on a scale of 1 to 3, where 3 indicates the highest sensitivity; growth reduced to less than or eq PMID:26341223
- VMA7: null, systematic mutation set, bacterial restriction endonuclease EcoRI; in vivo expression vector PMID:23586741; null, systematic mutation set, zymolyase 20T, 2 on a scale of 1 to 3, where 3 indicates the highest sensitivity; growth reduced to 25-11% that of  PMID:26341223
- VMA8: null, systematic mutation set, zymolyase 20T, 1 on a scale of 1 to 3, where 3 indicates the highest sensitivity; growth reduced to 50-26% that of  PMID:26341223
- VPH2: null, systematic mutation set, zymolyase 20T, 1 on a scale of 1 to 3, where 3 indicates the highest sensitivity; growth reduced to 50-26% that of  PMID:26341223
- VPS1: null, systematic mutation set, zymolyase 20T, 2 on a scale of 1 to 3, where 3 indicates the highest sensitivity; growth reduced to 25-11% that of  PMID:26341223
- VPS15 (ubiquitin-binding serine/threonine protein kinase VPS15): null, systematic mutation set, zymolyase 20T, 3 on a scale of 1 to 3, where 3 indicates the highest sensitivity; growth reduced to less than or eq PMID:26341223
- VPS21: null, systematic mutation set, zymolyase 20T, 1 on a scale of 1 to 3, where 3 indicates the highest sensitivity; growth reduced to 50-26% that of  PMID:26341223
- VPS34: null, classical genetics, zymolyase 20T (2 mg/ml) PMID:11523784
- VPS51: null, systematic mutation set, zymolyase 20T, 1 on a scale of 1 to 3, where 3 indicates the highest sensitivity; growth reduced to 50-26% that of  PMID:26341223
- VPS54: null, systematic mutation set, zymolyase 20T, 1 on a scale of 1 to 3, where 3 indicates the highest sensitivity; growth reduced to 50-26% that of  PMID:26341223
- VPS61: null, systematic mutation set, zymolyase 20T, 1 on a scale of 1 to 3, where 3 indicates the highest sensitivity; growth reduced to 50-26% that of  PMID:26341223
- VPS63: null, systematic mutation set, zymolyase 20T, 1 on a scale of 1 to 3, where 3 indicates the highest sensitivity; growth reduced to 50-26% that of  PMID:26341223
- VRP1: null, systematic mutation set, zymolyase 20T, 1 on a scale of 1 to 3, where 3 indicates the highest sensitivity; growth reduced to 50-26% that of  PMID:26341223
- XRN1: null, systematic mutation set, zymolyase 20T, 1 on a scale of 1 to 3, where 3 indicates the highest sensitivity; growth reduced to 50-26% that of  PMID:26341223
- XRS2: null, systematic mutation set, bacterial restriction endonuclease EcoRI; in vivo expression vector PMID:23586741
- YBL094C: null, systematic mutation set, zymolyase 20T, 3 on a scale of 1 to 3, where 3 indicates the highest sensitivity; growth reduced to less than or eq PMID:26341223
- YCL007C: null, systematic mutation set, zymolyase 20T, 3 on a scale of 1 to 3, where 3 indicates the highest sensitivity; growth reduced to less than or eq PMID:26341223
- YEF3: unspecified, classical genetics, zymolyase 20T (3 mg/ml), hypersensitive PMID:9335584
- YER119C-A: null, systematic mutation set, zymolyase 20T, 1 on a scale of 1 to 3, where 3 indicates the highest sensitivity; growth reduced to 50-26% that of  PMID:26341223
- YGL218W: null, systematic mutation set, zymolyase 20T, 1 on a scale of 1 to 3, where 3 indicates the highest sensitivity; growth reduced to 50-26% that of  PMID:26341223
- YLR111W: null, systematic mutation set, zymolyase 20T, 1 on a scale of 1 to 3, where 3 indicates the highest sensitivity; growth reduced to 50-26% that of  PMID:26341223
- YNR068C (uncharacterized protein): null, systematic mutation set, bacterial restriction endonuclease EcoRI; in vivo expression vector PMID:23586741
- YPT6: null, systematic mutation set, zymolyase 20T, 2 on a scale of 1 to 3, where 3 indicates the highest sensitivity; growth reduced to 25-11% that of  PMID:26341223
